Organism: Homo sapiens
Source: Harmonizome dataset TISSUES Text-mining Tissue Protein Expression Evidence Scores
Set type: tissue
Association: protein-tissue associations from automated text-mining of biomedical literature
Measurement: association by text-mining

Genes (170):
GPR146 GPR107 FGFR2 GPR160 GIPC2 TMEM207 FZD10 FZD1 FZD3 PCSK9 TFF2 TP53 CELA2A ZNF664 MUC6 GIPC1 CDH1 TFF1 WNT8A RGS19 RPL15 CXCL8 WNT8B GKN2 WNT10A
SCGB2A1 MUC5B SLC35C1 BOP1 SCGB2A2 ING5 EIF4A3 WNT5B WNT10B TFF3 EGFR MIR363 PLAAT1 TCIM ATP2A3 RBL2 PMS1 ABO MUC2 MIR181C NACC1 TMEM132D SELENBP1 WNT6 OPRD1
HNF4A CASP3 CSGALNACT1 WNT2B DEFB105B NDUFC2 PTGER1 BAX GH2 PCDH7 RHOU NAGA PROM1 MUC1 WNT7B CDKN1A ADAM12 PCDH1 HLTF HSF1 TRIM28 GKN1 NEIL1 ADGRG1 CAMK1
ADGRB1 WNT11 FGF7 ZNF222 AREG SUFU UPF1 LDB3 KCNB2 LGALS7 PAK4 JAG1 ERBB2 FSCN3 FSCN2 KCNC2 WNT3A PMS2 FZD8 TNF CD164 LGALS7B WNT9B MET FZD5
FZD9 CTNNB1 HBEGF SFRP5 GATA6 CDH2 IL1B IGHV3-30 FZD6 FZD2 CTTN PRDM2 PTPRB TPBG BCL2L1 WNT1 KCNA6 ADAM15 CCND1 WNT5A TYMS FZD7 HPSE SOX2 EZH2
CA3 CDC73 AKT1 CD44 BMP5 OTP HSPD1 WNT3 ADAM9 BUB1 HMOX1 FZD4 STAT3 TGFB1 CDKN2A FSCN1 EXTL3 CEACAM5 PLCG1 PTGFR CAV1 ALDH3A1 HLA-DPB1 WWOX HNRNPA2B1
OR10A4 BAD HRAS CDK7 COL4A3 GABARAP ODC1 RAPGEF1 TOX PTGS2 FRS2 DAP BMP1 B4GALNT2 CDX1 BIRC5 CSF2 ACVR1B COL1A2 CDX2

Gene list: kato-iii cell
Human stomach carcinoma cell line, established from a 55 years old mongoloid male. (BRENDA Tissue and Enzyme Source Ontology, BTO_0001092)
